# disorganized retina outer nuclear layer

Organism: Mus musculus
Source: Mouse Genome Informatics, Mammalian Phenotype annotations of single-gene genotypes

derangement of the normal pattern of the retinal layer that contains the nuclei and cell bodies of rods and cones

Genes whose perturbation gives this phenotype (16):
- Nr2e3 (nuclear receptor subfamily 2, group E, member 3): Nr2e3<rd7>/Nr2e3<rd7> PMID:18763016
- Sirt1 (sirtuin 1): Sirt1<tm1Fwa>/Sirt1<tm1Fwa> PMID:12960381
- Rho (rhodopsin): Rho<Tvrm4>/Rho<+> PMID:20207741
- Prph2 (peripherin 2): Prph2<Nmf193>/Prph2<+> PMID:18763016
- Cd36 (CD36 molecule): Cd36<tm1Mfe>/Cd36<tm1Mfe> PMID:18288886
- Nr2e1 (nuclear receptor subfamily 2, group E, member 1): Nr2e1<tm1Rtyu>/Nr2e1<tm1Rtyu> PMID:10706625
- Rs1 (retinoschisis (X-linked, juvenile) 1 (human)): Rs1<tm1Web>/Y PMID:11983912; Rs1<tm1Sie>/Y PMID:17652759; Rs1<em1Fegu>/Y PMID:29379415
- Crx (cone-rod homeobox): Crx<em1Smgc>/Crx<em1Smgc> PMID:37963072; Crx<em1Smgc>/Crx<+> PMID:37963072; Crx<em2Smgc>/Crx<em2Smgc> PMID:37963072; 1 more
- Lrp5 (low density lipoprotein receptor-related protein 5): Lrp5<tm1Dgen>/Lrp5<tm1Dgen>
- Rpl24 (ribosomal protein L24): Rpl24<Bst>/Rpl24<+> PMID:9331275
- Map1b (microtubule-associated protein 1B): Map1b<tm1Rak>/Map1b<+> PMID:8577753
- Mfsd2a (MFSD2 lysolipid transporter A, lysophospholipid): Mfsd2a<tm1Dls>/Mfsd2a<tm1Dls> PMID:27008858
- Asic3 (acid-sensing ion channel 3): Asic3<tm1Pho>/Asic3<tm1Pho> PMID:19117938
- Sod1 (superoxide dismutase 1, soluble): Sod1<tm1Leb>/Sod1<tm1Leb> PMID:18372426
- Lgr4 (leucine-rich repeat-containing G protein-coupled receptor 4): Lgr4<Gt(LST020)Byg>/Lgr4<Gt(LST020)Byg> PMID:18424556
- C3ar1 (complement component 3a receptor 1): C3ar1<tm1Cge>/C3ar1<tm1Cge> PMID:23074214

Identifier: MP:0008516
Synonyms: disorganised retina ONL; disorganized retinal ONL; disorganized retinal outer nuclear layer
Parent terms: is a abnormal retina outer nuclear layer morphology
